Organism: Homo sapiens
Source: miEAA, miRPathDB GO Biological process mature

microRNAs (7):
hsa-miR-365a-3p, hsa-miR-376c-3p, hsa-miR-34a-5p, hsa-miR-138-5p, hsa-miR-374c-3p, hsa-miR-155-5p, hsa-miR-181b-5p

microRNA set: apoptotic nuclear changes
